rRNA (guanosine-2'-O-ribose)-methyltransferase activity
Schizosaccharomyces pombe, Gene Ontology annotations

Catalysis of the reaction: S-adenosyl-L-methionine + rRNA = S-adenosyl-L-homocysteine + rRNA containing 2'-O-methylguanosine.

Identifier: GO:0070039
Synonyms: rRNA (guanosine-2'-O-)-methyltransferase activity
Parent terms: is a rRNA (guanine) methyltransferase activity; is a RNA 2'-O-methyltransferase activity
Aspect: molecular function
Evidence codes: IEA electronic annotation

Genes annotated directly (1):
- spb1 (rRNA methyltransferase Spb1): enables, IEA
